microRNA set: Fam98b
Species: Mus musculus
Database: miEAA, miRTarBase mature

microRNAs (1):
mmu-miR-425-5p
